microRNA set: mir-1460
Organism: Gallus gallus
Source: miEAA, miRBase Family precursor

microRNAs (1):
gga-mir-1460
